Organism: Homo sapiens
Source: Harmonizome dataset Pathway Commons Protein-Protein Interactions
Set type: interacting protein
Association: protein-protein associations from low-throughput or high-throughput protein-protein interaction data
Measurement: association by data aggregation

Genes (2406):
AAAS AAK1 AAR2 AARS1 AASS ABCB7 ABCD3 ABCE1 ABCF1 ABCF3 ABI1 ABL1 ABL2 ABO ABR ABRAXAS1 ABRAXAS2 ACADSB ACADVL ACAP2 ACAT1 ACBD5 ACIN1 ACO2 ACOT11
ACOT8 ACOX3 ACP1 ACSF2 ACSL3 ACSL5 ACSM3 ACTB ACTC1 ACTG1 ACTL6A ACTN1 ACTN4 ACTR10 ACTR1A ACTR1B ACTR2 ACTR3 ACVR1 ACVR1B ACVR2B ADAM10 ADAM28 ADAMTSL4 ADAP1
ADCK1 ADD1 ADD3 ADK ADNP ADRM1 AFDN AFF4 AFG2A AFG2B AGK AGPS AHCTF1 AHNAK AHRR AHSA1 AIDA AIMP2 AIP AJUBA AK2 AKAP8 AKAP8L AKR7A2 AKT1
AKT1S1 ALB ALDH18A1 ALDH1B1 ALDOA ALPK3 ALYREF AMPH ANAPC1 ANAPC10 ANAPC11 ANAPC2 ANAPC4 ANAPC5 ANAPC7 ANKFY1 ANKHD1 ANKRD11 ANKRD17 ANLN ANP32A ANP32B ANXA1 ANXA11 ANXA2
ANXA3 ANXA4 ANXA5 ANXA6 ANXA7 ANXA8 ANXA8L1 ANXA9 AP1B1 AP1G1 AP1M2 AP1S1 AP2A1 AP2A2 AP2B1 AP2M1 AP2S1 AP3B1 AP3D1 AP3M1 AP3S1 APBB1IP API5 APLP2 APOE
APP APPL2 APRT AQR AR ARAF ARAP1 ARAP3 ARCN1 ARF1 ARF3 ARF4 ARF5 ARF6 ARFGEF1 ARFGEF2 ARFRP1 ARHGAP1 ARHGAP17 ARHGAP18 ARHGAP35 ARHGAP8 ARHGEF1 ARHGEF10L ARHGEF2
ARHGEF26 ARHGEF7 ARID1A ARID4A ARL1 ARL15 ARL2 ARL5A ARL6IP1 ARL8A ARL8B ARPC3 ASAH1 ASPSCR1 ASS1 ATAD1 ATAD3A ATAD3B ATF2 ATG3 ATG5 ATG7 ATM ATP1A1 ATP2A2
ATP5F1A ATP5F1B ATP5F1C ATP5ME ATP5MF ATP6V0C ATP6V0D1 ATP6V1A ATP6V1B2 ATP6V1C1 ATP6V1C2 ATP6V1D ATP6V1E1 ATP6V1G1 ATP6V1H ATR ATRIP ATRX ATXN10 ATXN2L AURKA AURKB AZI2 B3GAT3 B9D2
BABAM1 BABAM2 BAD BAG2 BAG3 BAG5 BAIAP2 BARD1 BAZ1A BAZ1B BCAP29 BCAP31 BCAR1 BCAR3 BCAS2 BCCIP BCL2 BCL2L11 BCL7C BCLAF1 BCR BET1 BIN1 BIRC5 BIRC6
BLK BLM BLOC1S1 BLOC1S2 BLOC1S4 BLOC1S5 BLOC1S6 BLVRB BMP2K BMPR1A BMS1 BNIP1 BOLA2 BORA BRAF BRCA1 BRCA2 BRCC3 BRD3 BRD4 BRD8 BRIX1 BSG BTAF1 BTK
BUB1 BUB1B BUB3 BYSL BZW1 BZW2 C11orf68 C1QBP C2CD5 C8orf33 CA2 CAB39 CACYBP CAD CADPS2 CALD1 CALM1 CALR CAMK2A CAMK2B CAMK2D CAMK2G CAMKK2 CAND1 CANX
CAPG CAPN1 CAPNS1 CAPRIN1 CAPZA1 CAPZA2 CAPZB CARHSP1 CASK CASP8 CASP9 CAV1 CBL CBLB CBX3 CCAR1 CCDC50 CCN1 CCNA1 CCNA2 CCNB1 CCNB1IP1 CCNB2 CCND1 CCNE1
CCNE2 CCNF CCNH CCNO CCNT1 CCP110 CCT2 CCT3 CCT4 CCT5 CCT6A CCT7 CCT8 CD2AP CD44 CD46 CD81 CD8A CD9 CDC16 CDC20 CDC23 CDC25A CDC25B CDC25C
CDC26 CDC27 CDC37 CDC42 CDC42BPB CDC42BPG CDC42SE2 CDC5L CDC6 CDC7 CDC73 CDCA2 CDCA5 CDCA8 CDCP1 CDH1 CDIPT CDK11A CDK11B CDK12 CDK17 CDK2 CDK3 CDK4 CDK5
CDK7 CDK9 CDKN1A CDKN1B CDKN1C CDKN2AIP CDKN3 CDT1 CENPA CENPE CENPF CENPH CENPI CENPK CENPL CENPM CENPN CENPO CENPP CENPQ CENPS CENPT CENPV CEP170 CEP43
CEP55 CEPT1 CFL1 CHAF1B CHCHD3 CHD1L CHD3 CHD4 CHD7 CHD8 CHEK1 CHERP CHLSN CHMP1A CHMP1B CHMP2A CHMP4B CHMP5 CHMP6 CHORDC1 CHP1 CHTF18 CHUK CIB1 CIITA
CIRBP CISD2 CKAP2 CKAP4 CKAP5 CKS1B CKS2 CLASP1 CLASP2 CLCN7 CLDN3 CLIC1 CLIP1 CLK1 CLN5 CLP1 CLPB CLPX CLTA CLTC CNBP CNN2 CNOT1 CNOT7 CNOT9
CNPY3 COASY COG3 COG4 COG5 COMMD3 COPA COPB1 COPB2 COPE COPG1 COPG2 COPS2 COPS3 COPS5 COPS6 COPZ1 COQ8A CORO1C CPLX1 CPNE1 CPNE3 CPS1 CPSF1 CPSF2
CPSF3 CPSF4 CPSF7 CPT1A CREM CRKL CSE1L CSK CSN2 CSNK1A1 CSNK1A1L CSNK1D CSNK1E CSNK1G1 CSNK1G2 CSNK1G3 CSNK2A1 CSNK2A2 CSNK2B CSTF3 CTNNA1 CTNNB1 CTNND1 CTSA CTSD
CTSH CTTN CUL1 CUL3 CUX1 CXCR1 CYCS CYFIP1 CYTH1 CYTH2 CYTH3 DAB2 DARS1 DAZAP1 DBN1 DCK DCLK3 DCTN1 DCTN2 DCTN3 DCTN4 DCTN5 DCTN6 DCTPP1 DDB1
DDOST DDR1 DDX1 DDX17 DDX18 DDX19A DDX19B DDX20 DDX21 DDX23 DDX39A DDX39B DDX3X DDX41 DDX42 DDX46 DDX47 DDX5 DDX50 DDX52 DDX6 DECR1 DEDD DENR DEPDC7
DGKK DGKQ DHX15 DHX16 DHX30 DHX8 DHX9 DIAPH1 DIAPH3 DIDO1 DIMT1 DLG1 DLGAP5 DMAP1 DMWD DNAJA1 DNAJA2 DNAJA3 DNAJB1 DNAJB5 DNAJB6 DNAJC13 DNAJC7 DNM1L DNM2
DNMBP DNMT1 DOCK1 DOCK2 DOCK5 DOCK6 DOCK7 DOK1 DOK2 DOP1B DPF2 DPM1 DPY30 DRG1 DSN1 DSP DST DSTN DTNBP1 DTYMK DUSP23 DUSP3 DUT DYNC1H1 DYNC1I2
DYNC1LI1 DYNC1LI2 DYNLL1 DYNLRB1 DYRK1A E2F1 E2F2 E2F3 E2F4 E2F5 EBNA1BP2 ECPAS ECSIT ECT2 EDC4 EEF1A1 EEF1B2 EEF1D EEF1G EEF2 EEF2K EEFSEC EFHD2 EFNB1 EFTUD2
EGFR EHD1 EHD4 EIF2AK1 EIF2AK2 EIF2AK4 EIF2B1 EIF2B2 EIF2B3 EIF2B4 EIF2B5 EIF2D EIF2S1 EIF2S2 EIF2S3 EIF3A EIF3B EIF3C EIF3D EIF3E EIF3G EIF3H EIF3I EIF3J EIF3K
EIF3L EIF4A1 EIF4A3 EIF4E EIF4EBP1 EIF4ENIF1 EIF4G1 EIF4G2 EIF4H EIF5B ELAVL1 ELMO3 ELP1 EMD EML4 ENAH EP400 EPB41 EPB41L2 EPB41L5 EPCAM EPHA2 EPHA5 EPHA7 EPHB1
EPHB2 EPHB3 EPHB4 EPN1 EPPK1 EPRS1 EPS15 EPS15L1 EPS8 EPS8L2 EPS8L3 ERAP1 ERBB2 ERBB3 ERBIN ERCC2 ERCC3 ERCC6L ERGIC1 ERGIC2 ERGIC3 ERLIN1 ERLIN2 ERP44 ESD
ESPL1 ESYT1 ETF1 ETFA ETHE1 ETV6 EXOC1 EXOC2 EXOC3 EXOC4 EXOC5 EXOC6 EXOC7 EXOC8 EXOSC10 EXOSC2 EXOSC3 EXOSC6 EXPH5 EZH2 EZR F7 FANCA FANCC FANCD2
FANCE FANCF FANCG FANCI FAR2 FARS2 FARSA FARSB FASN FASTKD4 FBL FBXO28 FBXO5 FBXO6 FBXW7 FBXW8 FDFT1 FEN1 FER FERMT1 FERMT3 FES FGD3 FGD4 FGFR1
FGR FHL2 FHOD1 FIG4 FIP1L1 FKBP4 FKBP5 FKBP8 FKBPL FLII FLNA FLNB FLNC FLOT1 FN1 FNBP1L FNTA FOLR1 FOXK2 FOXM1 FOXO1 FRMPD3 FRYL FSCN1 FUBP1
FUBP3 FUS FYN FYTTD1 FZR1 G3BP1 G3BP2 G6PD GAA GADD45A GADD45B GADD45G GADD45GIP1 GAK GALC GALK1 GANAB GAPDH GAPVD1 GART GATAD2A GATAD2B GBA1 GBF1 GCDH
GCN1 GDI2 GEMIN4 GET4 GFAP GFPT1 GIGYF2 GLMN GLRX3 GLUD1 GLYR1 GM2A GMPS GNA11 GNA14 GNAI1 GNAI2 GNAI3 GNAQ GNAS GNB1 GNB1L GNB2 GNB4 GNL3
GNPAT GOLGA2 GOLGA7 GOLIM4 GOLPH3 GOLPH3L GOLT1B GOPC GORASP1 GOSR1 GOSR2 GOT2 GP1BB GPI GPRC5A GRAMD1A GRB2 GRIPAP1 GRPEL1 GRTP1 GRWD1 GSDME GSK3A GSK3B GSPT1
GSTK1 GSTP1 GTF2B GTF2H1 GTF2H4 GTF2I GTF3C1 GTF3C2 GTF3C3 GTF3C4 GTPBP1 GTPBP4 GULP1 H1-0 H1-1 H1-10 H1-3 H1-4 H1-5 H2AB1 H2AC14 H2AC19 H2AC20 H2AC4 H2AC6
H2AC7 H2AX H2AZ1 H2BC1 H2BC11 H2BC12 H2BC12L H2BC13 H2BC14 H2BC15 H2BC17 H2BC21 H2BC26 H2BC3 H2BC5 H2BC7 H2BC9 H3-3A H3-4 H3C15 H3C2 H4C6 HACL2 HADHA HADHB
HASPIN HAUS1 HAUS3 HAX1 HBA2 HBE1 HBG1 HBG2 HBS1L HBZ HCFC1 HCK HDAC1 HDAC2 HDAC5 HDGF HDLBP HEATR1 HELLS HERC2 HGS HIF1A HIGD1A HIP1 HIP1R
HIPK1 HIRA HK2 HLA-A HLA-B HLA-C HLA-H HLTF HMGA1 HMGA2 HMGB1 HMGB2 HMGCS1 HMGN5 HMOX2 HNRNPA0 HNRNPA1 HNRNPA1L2 HNRNPA2B1 HNRNPA3 HNRNPAB HNRNPC HNRNPCL1 HNRNPD HNRNPDL
HNRNPF HNRNPH1 HNRNPH3 HNRNPK HNRNPL HNRNPM HNRNPR HNRNPU HOOK1 HOOK2 HP1BP3 HRNR HSD17B10 HSD17B4 HSDL2 HSP90AA1 HSP90AB1 HSP90B1 HSPA12A HSPA1B HSPA2 HSPA4 HSPA5 HSPA8 HSPA9
HSPB1 HSPD1 HSPE1 HSPH1 HTATSF1 HTRA2 HTT HUWE1 IARS1 IDE IDH3A IDH3B IDH3G IFIT5 IGF1R IGF2BP1 IGF2BP2 IGF2R IGHG1 IGKV4-1 IK IKBIP IKBKB IKBKG IL16
IL3RA ILF2 ILF3 ILK ILKAP IMMT INCENP ING1 INPPL1 INSR INTS1 INTS10 INTS12 INTS13 INTS14 INTS15 INTS3 IPCEF1 IPO13 IPO4 IPO5 IPO7 IPO9 IQGAP1 IQGAP2
IQGAP3 IRAK1 IREB2 IRF9 IRS2 IRS4 IST1 ITGA2 ITGA3 ITGA4 ITGA5 ITGA6 ITGB1 ITGB3BP ITGB4 ITPK1 ITPR1 ITSN2 JAK1 JAK2 JAK3 KAT5 KAT7 KCND3 KDM1A
KDM4A KHDRBS1 KHSRP KIDINS220 KIF11 KIF18A KIF1A KIF20B KIF21A KIF22 KIF24 KIF26B KIF27 KIF2A KIF2B KIF2C KIF4A KIF5B KIFBP KIFC1 KIT KLC1 KLC2 KLC4 KMT2D
KMT2E KMT5A KNL1 KNSTRN KNTC1 KPNA1 KPNA2 KPNA4 KPNB1 KRAS KRT1 KRT14 KRT16 KRT17 KRT18 KRT19 KRT2 KRT5 KRT6A KRT8 KRT9 KTI12 LAMP1 LAMP2 LAMTOR3
LANCL1 LARP1 LARS1 LATS1 LBR LDHA LDHB LDLRAP1 LEMD3 LGALS1 LGALS3 LGALS4 LGMN LGR5 LIG1 LIG3 LIMK1 LIMK2 LIMS1 LIN7C LLGL2 LMNA LMNB1 LMO7 LONP1
LPIN1 LPIN2 LPIN3 LRBA LRCH4 LRP10 LRPPRC LRRC40 LRRC47 LRRC57 LRRC59 LRRFIP1 LRWD1 LSG1 LSM14A LSM3 LUC7L2 LYN LYPLA1 LYPLA2 LZTS1 MACF1 MACROD1 MACROH2A1 MAD1L1
MAD2L1 MAGED1 MAGED2 MAP1S MAP2K1 MAP2K2 MAP2K3 MAP2K4 MAP2K7 MAP3K11 MAP3K2 MAP3K3 MAP3K4 MAP3K8 MAP4 MAP4K2 MAP4K5 MAP7 MAPK1 MAPK10 MAPK13 MAPK14 MAPK15 MAPK3 MAPK6
MAPK7 MAPK8 MAPK8IP3 MAPK9 MAPKAP1 MAPKAPK2 MAPKAPK3 MAPRE1 MAPT MARCKS MARCKSL1 MARK2 MARK3 MARK4 MARS1 MASTL MATR3 MAX MBD3 MBNL1 MBP MCL1 MCM2 MCM3 MCM4
MCM5 MCM7 MCTS1 MDM2 MDM4 MDN1 MED4 MEF2C MELK MEMO1 METAP2 METTL13 MGMT MIF MIS12 MISP MKI67 MLF2 MLH1 MLKL MLLT1 MMS19 MNAT1 MNDA MOB1B
MOGS MON2 MORF4L1 MORF4L2 MOSPD2 MPLKIP MPRIP MRE11 MRPL19 MRPL39 MRPL43 MRPS22 MRPS23 MRPS34 MRTO4 MSH2 MSH3 MSH6 MSN MTA2 MTHFD1 MTOR MTREX MVB12A MVP
MX1 MYBBP1A MYC MYCN MYH10 MYH14 MYH9 MYL12A MYL12B MYL6 MYL6B MYO15B MYO18A MYO1D MYO1E MYO5C MYO6 MYO7B MYO9A MYO9B MYOF MYT1 NAA15 NAA38 NAAA
NACA NACA4P NACC1 NAE1 NAGK NAGLU NAPA NAPG NBN NCAPD2 NCAPD3 NCAPG NCAPG2 NCAPH NCAPH2 NCK2 NCOA3 NCOR1 NCOR2 NCSTN NDC80 NDE1 NDEL1 NDUFA2 NDUFA5
NDUFA8 NDUFS1 NDUFS2 NDUFS3 NEDD1 NEK11 NEK6 NEK9 NELFB NELFCD NES NEU1 NEURL4 NEXN NF1 NF2 NFIC NIBAN2 NINL NIPBL NIPSNAP1 NIPSNAP2 NKIRAS2 NLK NME1
NME2 NOLC1 NONO NOP2 NOP53 NOP56 NPM1 NQO1 NQO2 NR2C2 NR2F2 NR2F6 NRAS NRBP1 NRDC NRF1 NSDHL NSF NSFL1C NSL1 NSMCE3 NSUN2 NSUN5 NTPCR NTRK1
NUCKS1 NUCLEOLIN NUDC NUDT21 NUDT4 NUF2 NUMA1 NUMB NUP107 NUP133 NUP153 NUP155 NUP160 NUP188 NUP205 NUP210 NUP214 NUP35 NUP37 NUP42 NUP43 NUP50 NUP54 NUP58 NUP62
NUP85 NUP88 NUP93 NUP98 NUSAP1 OAT ODF2 OGFR OLA1 ORC2 ORC3 ORC6 OSBP OSBPL10 OSBPL11 OSBPL3 OSBPL8 OXSR1 P4HA1 P4HA2 P4HB PA2G4 PABPC1 PABPC4 PABPN1
PACSIN2 PAFAH1B1 PAFAH1B3 PAICS PAK1 PAK4 PAK6 PALLD PALM2AKAP2 PARK7 PARP1 PARP4 PARVA PARVB PAXIP1 PBK PBRM1 PCBP1 PCBP2 PCCA PCCB PCF11 PCM1 PCMT1 PCNA
PCTP PCYOX1 PDCD10 PDCD4 PDCD6 PDCD6IP PDE4A PDHA1 PDIA3 PDIA4 PDIA6 PDLIM7 PDPK1 PDS5A PDS5B PDZD8 PELO PELP1 PES1 PEX19 PFAS PFDN2 PFKL PFKM PFKP
PFN1 PGAM1 PGAM5 PGK1 PHB1 PHB2 PHF5A PHF8 PHGDH PHKG2 PHLDA2 PHLDA3 PHLDB1 PI4KA PI4KB PICALM PICK1 PIGS PIK3C2A PIK3C2B PIK3C3 PIK3CG PIK3R1 PIK3R2 PIK3R4
PIN1 PIP4K2C PIP5K1C PITPNA PITPNB PITPNM1 PKM PKMYT1 PKN1 PKN2 PKN3 PKP2 PKP3 PLA2G4A PLA2G4B PLEC PLEK2 PLEKHA1 PLEKHA2 PLEKHA5 PLEKHA7 PLEKHF2 PLEKHG3 PLEKHH1 PLIN3
PLK1 PLK4 PLLP PLOD3 PLRG1 PLS1 PLXNB2 PMF1 PML PMVK PNN PNP POGZ POLA1 POLD1 POLDIP3 POLE POLR1C POLR1G POLR2A POLR2B POLR2E POLR2G POLRMT POM121
POTEE PPA1 PPIA PPIB PPID PPIG PPIH PPIL1 PPL PPM1A PPM1B PPP1CA PPP1CB PPP1CC PPP1R10 PPP1R12A PPP1R12B PPP1R12C PPP1R13L PPP1R2 PPP1R7 PPP1R8 PPP1R9B PPP2CA PPP2CB
PPP2R1A PPP2R1B PPP2R2A PPP2R5A PPP2R5B PPP2R5C PPP2R5D PPP2R5E PPP4R3A PPP5C PPP6C PPT1 PRAF2 PRC1 PRDX1 PRDX2 PRDX6 PRKAA1 PRKAB1 PRKAB2 PRKAG1 PRKAR2A PRKCA PRKCB PRKCD
PRKCG PRKCQ PRKD2 PRKDC PRMT1 PRMT5 PRPF19 PRPF3 PRPF40A PRPF6 PRPF8 PRRC1 PRRC2C PSAP PSEN1 PSIP1 PSMA1 PSMA2 PSMA3 PSMA4 PSMA5 PSMA6 PSMA7 PSMA8 PSMB1
PSMB10 PSMB2 PSMB3 PSMB4 PSMB5 PSMB6 PSMB7 PSMB8 PSMB9 PSMC1 PSMC2 PSMC3 PSMC4 PSMC5 PSMC6 PSMD1 PSMD10 PSMD11 PSMD12 PSMD13 PSMD14 PSMD2 PSMD3 PSMD4 PSMD5
PSMD6 PSMD7 PSMD8 PSMD9 PSME1 PSME2 PSME3 PSME4 PSMF1 PTBP1 PTCH1 PTGES2 PTGES3 PTGFRN PTK2 PTK2B PTMA PTP4A1 PTPN1 PTPN11 PTPN14 PTPN18 PTPN2 PTPN23 PTPN6
PTPN9 PTTG1 PTTG2 PUF60 PUM1 PUM2 PURA PWP1 PWP2 PXN PYCR1 PYCR2 PYGL QARS QKI RAB10 RAB11A RAB11B RAB13 RAB14 RAB17 RAB18 RAB19 RAB1A RAB1B
RAB20 RAB21 RAB23 RAB25 RAB2A RAB33B RAB35 RAB3GAP1 RAB3GAP2 RAB43 RAB4A RAB5A RAB5B RAB5C RAB6A RAB7A RAB8A RAB9A RABAC1 RABEP1 RABL2A RABL3 RABL6 RAC1 RAC2
RACGAP1 RACK1 RAD18 RAD21 RAD50 RAD9A RAE1 RAF1 RAI14 RALA RALB RALBP1 RALY RAN RANBP1 RANBP17 RANBP2 RANGAP1 RAP1A RAP1B RAP1GAP RAP1GDS1 RAP2B RAPGEF4 RARS1
RASL11A RAVER1 RB1 RBBP4 RBBP5 RBBP7 RBM10 RBM14 RBM15 RBM17 RBM3 RBM39 RBM4 RBM45 RBMX RBX1 RCC1 RCC2 RCN1 RCN2 RCOR1 RDX RELB REPS1 REPS2
RFC1 RFC2 RFC3 RFC4 RFC5 RGCC RGPD4 RGPD6 RGPD8 RHEB RHOA RHOC RHOF RHOG RHOT1 RHOT2 RIC8A RIF1 RIMS1 RIN1 RING1 RINT1 RIOK1 RIPK2 RMND1
RNF2 RNGTT RNH1 ROCK1 ROCK2 RPA1 RPA2 RPAP3 RPL10 RPL10A RPL11 RPL12 RPL13 RPL13A RPL15 RPL17 RPL18 RPL18A RPL19 RPL21 RPL22 RPL23 RPL23A RPL24 RPL26
RPL3 RPL30 RPL31 RPL32 RPL34 RPL35 RPL35A RPL36 RPL38 RPL4 RPL5 RPL6 RPL7 RPL7A RPL8 RPLP0 RPN1 RPN2 RPP30 RPRD1B RPS11 RPS13 RPS14 RPS15A RPS16
RPS17 RPS18 RPS19 RPS2 RPS20 RPS21 RPS23 RPS24 RPS25 RPS26 RPS27 RPS28 RPS3 RPS3A RPS4X RPS5 RPS6 RPS6KA1 RPS6KA2 RPS6KA3 RPS6KA4 RPS6KA5 RPS6KA6 RPS6KB1 RPS6KB2
RPS7 RPS8 RPS9 RPSA RPTOR RRAS RRAS2 RRM2 RRN3 RRP1B RSF1 RSL1D1 RSU1 RTCA RTCB RTN3 RUFY1 RUNX1 RUNX2 RUVBL1 RUVBL2 RXRA RYK S100A11 S100A7
S100A8 SAAL1 SACK1A SACM1L SAFB SAMHD1 SAR1A SAR1B SARNP SARS1 SART1 SART3 SCAMP1 SCAMP2 SCAMP3 SCAMP4 SCAP SCARB2 SCCPDH SCFD1 SCFD2 SCML2 SCP2 SCRIB SCYL1
SCYL2 SDCBP SDF4 SDHA SDHB SEC13 SEC16A SEC22B SEC23A SEC23B SEC24C SEC31A SEC31B SEC61A1 SEC61A2 SEC61B SEC61G SEH1L SEL1L SELENBP1 SEPTIN10 SEPTIN11 SEPTIN14 SEPTIN2 SEPTIN7
SEPTIN8 SEPTIN9 SERBP1 SERPINB5 SET SETX SF1 SF3A1 SF3A2 SF3A3 SF3B1 SF3B2 SF3B3 SF3B4 SFN SFPQ SFT2D2 SFT2D3 SFXN1 SGK1 SGK3 SGO1 SGO2 SGPL1 SH2D3A
SH2D4A SH3BP1 SH3GL2 SH3GLB1 SH3GLB2 SHB SHC1 SHD SHOC2 SHROOM3 SIGMAR1 SIK2 SIK3 SIRT1 SIRT2 SKA1 SKA2 SKP1 SKP2 SLBP SLC1A5 SLC25A1 SLC25A11 SLC25A12 SLC25A13
SLC25A24 SLC25A3 SLC25A33 SLC25A5 SLC25A6 SLC2A1 SLC30A9 SLC3A2 SLIRP SLIT2 SLK SMAD2 SMAD4 SMARCA2 SMARCA4 SMARCA5 SMARCAD1 SMARCB1 SMARCC1 SMARCC2 SMARCD1 SMARCE1 SMC1A SMC2 SMC3
SMC4 SMCHD1 SMN2 SMYD3 SNAP23 SNAP29 SNAPIN SND1 SNF8 SNPH SNRNP200 SNRNP40 SNRNP70 SNRPA SNRPB2 SNRPD1 SNRPD2 SNRPD3 SNRPF SNTB2 SNUPN SNW1 SNX1 SNX12 SNX13
SNX14 SNX15 SNX17 SNX2 SNX27 SNX3 SNX4 SNX5 SNX6 SNX7 SNX8 SNX9 SOX2 SP1 SPAG5 SPC24 SPC25 SPDL1 SPECC1 SPECC1L SPEG SPNS1 SPRR2A SPRR2B SPRR2E
SPTAN1 SPTBN1 SPTBN2 SPTLC1 SQOR SQSTM1 SRBD1 SRC SREBF1 SRI SRM SRP14 SRP19 SRP54 SRP68 SRP72 SRP9 SRPK1 SRPRB SRRM1 SRRM2 SRSF1 SRSF11 SRSF2 SRSF3
SRSF5 SRSF6 SRSF7 SRSF9 SSB SSBP1 SSR1 SSR4 SSRP1 SSU72 STAG1 STAG2 STAM STAMBPL1 STARD10 STARD5 STARD7 STAT1 STAT3 STAT5A STAT5B STAT6 STAU1 STEAP3 STIM1
STIP1 STK16 STK38 STK39 STMN1 STMN2 STOM STOML2 STON2 STRAP STRN STRN3 STUB1 STX12 STX16 STX17 STX18 STX3 STX4 STX5 STX7 STXBP2 STXBP3 STXBP5 SUB1
SUCLG1 SUCLG2 SUGT1 SUMO2 SUPT16H SUPT5H SUPV3L1 SVIL SWAP70 SYK SYMPK SYNCRIP SYNE2 SYNJ2BP TAF12 TAF9 TAGLN2 TANK TAOK1 TAOK3 TAP1 TAP2 TARDBP TARS1 TARS2
TBC1D1 TBC1D10B TBC1D15 TBC1D17 TBC1D4 TBC1D9B TBK1 TBKBP1 TBL1XR1 TCERG1 TCOF1 TCP1 TEC TELO2 TERF1 TESK2 TEX14 TFAM TFDP1 TFDP2 TFPT TFRC TGFBR1 TGFBR2 TGFBRAP1
THNSL1 THOC1 THOC2 THRAP3 TIAL1 TIMM50 TJP1 TJP2 TK1 TKT TLE1 TLE3 TLN1 TLN2 TM9SF1 TMED1 TMED10 TMEM109 TMEM33 TMEM94 TMOD2 TMOD3 TMPO TMX1 TNFAIP8
TNFRSF14 TNIK TNK1 TNK2 TNNC1 TNPO1 TNPO3 TOM1 TOMM34 TOP1 TOP2A TOP2B TOX4 TP53 TP53BP1 TP53BP2 TP73 TPD52 TPD52L2 TPM3 TPP1 TPR TPX2 TRADD TRAP1
TRAPPC3 TRAPPC4 TRAPPC5 TRIM21 TRIM24 TRIM28 TRIM29 TRIP12 TRIP13 TRMT1L TRRAP TRUB1 TSC1 TSG101 TSPAN8 TSPYL2 TSR1 TTC19 TTC27 TTC39B TTC4 TTC9C TTI1 TTK TTLL12
TTN TUBA1A TUBA1B TUBA3E TUBA4A TUBB TUBB1 TUBB3 TUBB4B TUBB6 TUBG1 TUBGCP2 TUBGCP3 TUFM TWF1 TXLNA TXLNG TXN TYK2 TYMP TYMS U2AF1 U2AF2 U2SURP UBA1
UBA3 UBA5 UBA52 UBAP2L UBB UBC UBE2A UBE2C UBE2D1 UBE2E1 UBE2I UBE2M UBE2N UBE2NL UBE2Q1 UBE3C UBL4A UBL5 UBR2 UBR4 UBR5 UBXN1 UBXN2B UCHL1 UCHL3
UCHL5 UCK2 UGDH UHRF1 UHRF2 UIMC1 ULK3 UNC45A UNC93B1 UNG UPF1 UPF2 URGCP USE1 USH1C USO1 USP1 USP14 USP16 USP19 USP3 USP32 USP39 USP45 USP48
USP6 USP8 USP9X UTP18 VAC14 VAMP3 VAMP7 VAMP8 VAPA VAPB VARS1 VASP VAV2 VCAM1 VCL VCP VDAC1 VDAC2 VIM VIPAS39 VPS11 VPS16 VPS18 VPS25 VPS26A
VPS28 VPS29 VPS33A VPS33B VPS35 VPS36 VPS37B VPS37C VPS39 VPS45 VPS4A VPS4B VPS51 VPS52 VRK1 VSNL1 VTA1 VTI1A WAPL WASF2 WASH2P WASHC2A WASHC2C WASHC3 WASHC4
WASHC5 WASL WDFY1 WDFY3 WDR18 WDR33 WDR36 WDR48 WDR5 WDR77 WEE1 WIZ WLS WRNIP1 XPO1 XPO4 XPO5 XPO6 XPO7 XPOT XRCC5 XRCC6 XRN1 XRN2 YARS1
YBX1 YBX3 YES1 YIF1A YKT6 YLPM1 YTHDC2 YTHDF2 YWHAB YWHAE YWHAQ YWHAZ YY1 ZBTB16 ZC3H11A ZC3H15 ZC3HAV1 ZC3HC1 ZFPL1 ZFR ZFYVE1 ZMYM3 ZNF121 ZNF281 ZNF326
ZNF638 ZRANB2 ZW10 ZWILCH ZWINT ZYX

Gene set: CDK1
cyclin-dependent kinase 1. The protein encoded by this gene is a member of the Ser/Thr protein kinase family. This protein is a catalytic subunit of the highly conserved protein kinase complex known as M-phase promoting factor (MPF), which is essential for G1/S and G2/M phase transitions of eukaryotic cell cycle. Mitotic cyclins stably associate with this protein and function as regulatory subunits. The kinase activity of this protein is controlled by cyclin accumulation and destruction through the cell cycle. The phosphorylation and dephosphorylation of this protein also play important regulatory roles in cell cycle control. Alternatively spliced transcript variants encoding different isoforms have been found for this gene. [provided by RefSeq, Mar 2009] (NCBI Entrez Gene Database, 983)
Link: http://www.ncbi.nlm.nih.gov/gene/983
